voluntary musculoskeletal movement (GO:0050882)
Mus musculus, miEAA, GO Annotations indirect mature

microRNAs (18):
- mmu-miR-99b-5p
- mmu-miR-410-3p
- mmu-miR-344e-3p
- mmu-miR-26a-5p
- mmu-miR-370-3p
- mmu-miR-223-3p
- mmu-miR-7b-5p
- mmu-miR-188-5p
- mmu-miR-344d-3p
- mmu-miR-181a-5p
- mmu-miR-34b-5p
- mmu-miR-666-3p
- mmu-miR-15a-5p
- mmu-miR-7a-5p
- mmu-miR-5101
- mmu-miR-17-5p
- mmu-miR-362-5p
- mmu-miR-129-5p
